Organism: Mus musculus (genes given as human orthologs)
Source: Harmonizome dataset MPO Gene-Phenotype Associations
Set type: phenotype
Association: gene-phenotype associations from phenotyping studies of knockout mice
Measurement: association by various assays depending on phenotype

Genes (390):
A4GNT, ABCB4, ACADVL, ACOX1, ACP3, ACTB, ACVR1, AHR, AIP, AIRE, ALOX15, AMBN, AMHR2, ANXA7, APC, APEX1, AR, ARID4A, ASIP, ASXL1, ATAD5, ATG4C, ATM, ATP11C, ATP2A2,
ATP2C1, ATR, AURKA, AURKB, B3GNT6, BAD, BCL2, BECN1, BHLHA15, BHMT, BIN3, BLM, BLNK, BMF, BRAF, BRCA1, BRCA2, BTG3, BUB1, BUB1B, BUB3, CABLES1, CAT, CAV1, CBX7,
CCNDBP1, CCNG1, CD226, CD34, CDC20, CDC25A, CDK11A, CDK5RAP2, CDKN1A, CDKN1B, CDKN2A, CDKN2B, CDKN2C, CDX2, CEACAM1, CEBPA, CERS2, CHD2, CHEK2, CHFR, CHORDC1, CHUK, COP1, CREBBP, CTNNB1,
CTSG, CUL9, CXCR3, CXCR6, CYGB, CYLD, CYTIP, DCC, DCLRE1A, DDB2, DGKD, DKC1, DMTF1, DNA2, DNAI7, DND1, DNMT1, DOK1, DOK2, DOK3, DPH1, DRD2, E2F1, EAF2, EEF1E1,
EGR1, ENTPD5, EPHA2, EPM2A, ERCC2, ERCC6, ERCC8, ERRFI1, ESR2, ETV6, EXO1, EXT1, F3, FAH, FANCD2, FANCM, FAS, FASLG, FBXO4, FEN1, FHIT, FLCN, FLI1, FLT3, FOLR1,
FOXM1, FOXN1, FOXO3, FPR2, FSHR, FZR1, GADD45A, GAST, GLIPR1, GNAI2, GNMT, GON4L, GPRC5A, GPX7, GRM1, GSTP1, GTF2IRD1, H2AX, HACE1, HCK, HELQ, HIC1, HINT1, HIVEP3, HMGA1,
HMGN1, HPRT1, HR, HRAS, HTATIP2, IFNAR1, IFNAR2, IFNG, IGHM, IKZF1, IKZF3, IL10, IL12A, IL12RB2, IL22, IL22RA2, IL6ST, ING1, ING2, INHA, INPP5D, IP6K2, IQGAP2, IRF1, IRF8,
JAK2, KIT, KITLG, KLF10, KMT2A, KRAS, KRT14, KRT9, LATS1, LIG1, LIG4, LMO7, LTBP4, LYST, LZTS1, MAD1L1, MAD2L1, MAP3K6, MAP3K8, MAPK8, MAPKAPK5, MC4R, MCM2, MCM4, MCM8,
MCM9, MDM2, MEN1, MET, MGMT, MIF, MIR122, MLH1, MMP7, MMP8, MOS, MSH2, MSH3, MSH6, MSMB, MTF1, MTSS1, MTUS1, MUC2, MUS81, MXI1, MYC, MYH14, MZF1, NBN,
NCOA3, NCOA5, NDRG1, NEIL1, NF1, NF2, NFE2, NFE2L2, NIT1, NKX2-8, NKX3-1, NLRP12, NLRP6, NME1, NOTCH1, NQO1, NQO2, NR0B1, NR1H4, NUAK2, NUDT1, OGG1, PAQR3, PAX6, PCSK6,
PCYT1B, PDCD4, PER2, PINX1, PKD1, PLCD1, PLCL1, PLK1, PLK3, PML, PMS2, POLD1, POLE, POLG, POLH, POMC, PPARD, PPARG, PPARGC1A, PPP2R1A, PRDM2, PRDX1, PRF1, PRKAR1A, PRKCA,
PRKCH, PRKDC, PRL, PRLR, PSMB9, PTCH1, PTEN, PTGS2, PTPRJ, PTPRT, RAD50, RAE1, RALGAPA2, RASSF1, RASSF5, RB1, RBBP8, RC3H1, RECQL4, RET, RGPD1, RHOB, RIGI, RINT1, RNF8,
ROBO1, RPA1, RUNX1, S100A4, SAMD9L, SAV1, SCRIB, SF1, SFN, SGO1, SIPA1, SIRT2, SKI, SKIL, SLC29A3, SLC7A11, SMAD3, SMAD4, SMAD9, SMAP1, SMARCA4, SMARCB1, SMG1, SMURF2, SOAT1,
SOCS1, SOD2, SPART, SPI1, SPRY2, SPTBN1, SRPX, SSBP2, STAG1, STK11, STK3, STK4, SUV39H1, SUV39H2, TCF3, TCF7, TERC, TES, TET2, TFF1, TGFB1, TGFBI, TGFBR2, THBS2, THRB,
TIAM1, TLR2, TLR3, TMPRSS11D, TNFRSF13B, TNFRSF1A, TNFRSF1B, TNFSF10, TNK1, TOM1L2, TP53, TP53BP1, TP53BP2, TP53INP1, TP63, TP73, TPX2, TREX2, TRIM24, TRIM62, TRPV1, TSC1, TSC2, TSPAN33, TTC7A,
TUSC2, TXNIP, UACA, UIMC1, UNG, USP44, VHL, WIF1, WRN, WWOX, XPA, XPC, XRCC6, ZEB1, ZFHX3

Gene list: increased tumor incidence
greater than the expected number of neoplasms in a specific population in a given time period, usually of a specific type (Mammalian Phenotype Ontology, MP_0002020)
Link: http://www.informatics.jax.org/searches/Phat.cgi?id=MP:0002020
